# L-ornithine transaminase activity

Organism: Xenopus laevis
Source: Gene Ontology annotations
Aspect: molecular function
Evidence codes: IEA electronic annotation

Catalysis of the reaction: a 2-oxocarboxylate + L-ornithine = L-glutamate 5-semialdehyde + an L-alpha-amino acid.

Genes annotated directly (2):
- oat.S (ornithine aminotransferase S homeolog): enables, IEA
- oat.L (ornithine aminotransferase L homeolog): enables, IEA

Identifier: GO:0004587
Synonyms: ornithine aminotransferase activity; ornithine-oxo-acid aminotransferase activity
Parent terms: is a transaminase activity
